Organism: Danio rerio
Source: FishEnrichr library GO Biological Process 2018
Set type: genes annotated to a Gene Ontology biological process

Genes (32):
atg12, atg13, atg2b, atg3, atg4a, atg4b, atg5, atg7, atg9a, atg9b, cisd2, fis1, fundc1, fundc2, gabarapa, gabarapb, gabarapl2, LOC100332293, map1lc3a, map1lc3b, map1lc3c, map1lc3cl, pink1, prkn, rb1cc1,
si:ch73-45o6, usp30, wdr45, wdr45b, wipi1, wipi2, zgc:92606

Gene set: mitochondrion disassembly (GO:0061726)
